Organism: Drosophila melanogaster
Source: Gene Ontology annotations
Aspect: biological process
Evidence codes: IBA biological aspect of ancestor; IEA electronic annotation; ISS sequence or structural similarity

Genes annotated directly (5):
- lt (light): involved in, IEA
- Mon1 (Monensin sensitivity 1): involved in, IEA
- Vps13 (Vacuolar protein sorting 13): involved in, ISS
- Vps13B (Vacuolar protein sorting 13B): involved in, ISS
- Vps8 (Vacuolar protein sorting 8): involved in, IEA

Genes annotated directly: involved in, IBA (5):
- g (garnet)
- mon2 (monensin sensitivity 2)
- Vps15 (Vacuolar protein sorting 15)
- Vps37B (Vacuolar protein sorting 37B)
- Vsp37A (Vacuolar protein sorting 37A)

Further genes annotated to more specific terms (7):
Pi3K59F, Su(dx), dor, Uvrag, Lerp, car, p

GO term: protein targeting to vacuole
The process of directing proteins towards the vacuole, usually using signals contained within the protein.
Identifier: GO:0006623
Synonyms: protein vacuolar targeting; protein-vacuolar targeting; protein-vacuole targeting; vacuolar protein sorting
Parent terms: is a protein targeting; is a intracellular protein transport; is a vacuolar transport; is a protein localization to vacuole; is a establishment of protein localization to vacuole
Child terms with annotated genes: protein targeting to lysosome (7)
